actin filament
Homo sapiens, Harmonizome dataset GO Cellular Component Annotations 2025

A filamentous structure formed of a two-stranded helical polymer of the protein actin and associated proteins. Actin filaments are a major component of the contractile apparatus of skeletal muscle and the microfilaments of the cytoskeleton of eukaryotic cells. The filaments, comprising polymerized globular actin molecules, appear as flexible structures with a diameter of 5-9 nm. They are organized into a variety of linear bundles, two-dimensional networks, and three dimensional gels. In the cytoskeleton they are most highly concentrated in the cortex of the cell just beneath the plasma membrane. (Gene Ontology, GO_0005884)

Link: http://amigo.geneontology.org/amigo/term/GO:0005884
Set type: cellular component
Association: gene-cellular component associations from curated gene annotations
Measurement: association by literature curation

Genes (79):
CORO1A, TMOD1, GAS2L1, ACTN3, DNAJA3, LMOD1, FHDC1, RCSD1, TSC1, DYRK1A, MICAL2, MYO9A, ACTN2, POF1B, GAS2L2, PKN1, DIAPH3, DMTN, IQGAP1, AMOT, TOX4, LUZP1, MISP, RHOQ, MYO6,
TEK, PAWR, RNASE1, WIPF1, TPM3, POTEI, GAS2, MYO5A, POTEE, CORO1B, COBL, EZR, MARK2, ACTN1, AIF1, ACTC1, SHROOM4, SPTBN4, HCK, TWF1, ARHGAP6, TPM4, ANXA1, CTTN, INF2,
MYO1B, RAC2, DIAPH2, SLC25A23, TPM1, ACTL8, ACTA1, LIMA1, ACKR2, ACTBL2, DIAPH1, PLS3, PALLD, TPM2, AVIL, ACTG1, MYO9B, GJB6, ABI2, LMOD2, MICAL1, POTEJ, AFAP1, AIF1L, POTEF,
TWF2, COTL1, PLS1, WAS
